Disease: uric acid nephrolithiasis
Species: Caenorhabditis elegans
Database: Alliance of Genome Resources disease annotations
Description: A nephrolithiasis that is characterized by stones composed predominantly uric acid.
Identifier: DOID:580
Synonyms: acute urate nephropathy; urate nephropathy; uric acid nephropathy; uric acid urolithiasis
Parent terms: is a nephrolithiasis
Evidence codes: IEA electronic annotation

Associated genes (1):
- tol-1 (TIR domain-containing protein): marker via orthology, IEA based on Tlr4 (Rno)
